STRN3 (Homo sapiens): relations recorded in curated interaction databases

STRN3 interacts with ACOX2 (IntAct/BioGRID) [PMID 28514442, 33961781]; AGBL4 (BioGRID) [PMID 36674791]; APC (IntAct/BioGRID) [PMID 18502210, 24255178]; ARHGAP24 (BioGRID) [PMID 36168627]; B4GALT4 (IntAct/BioGRID) [PMID 28514442]; BAP1 (BioGRID) [PMID 35446349]; BTF3L4 (BioGRID) [PMID 33961781]; CALM1 (HPRD) [PMID 10748158]; CALM2 (HPRD) [PMID 10748158]; CALM3 (HPRD) [PMID 10748158]; CAMK2B (IntAct/BioGRID) [PMID 32707033]; CAMK2G (IntAct/BioGRID) [PMID 32707033]; CAMK4 (HPRD) [PMID 10681496]; CCT2 (IntAct/BioGRID) [PMID 18782753, 24366813, 26496610]; CCT3 (IntAct/BioGRID) [PMID 18782753, 24366813, 26496610]; CCT4 (IntAct/BioGRID) [PMID 18782753, 24366813, 26496610]; CCT5 (IntAct/BioGRID) [PMID 18782753, 24366813, 26496610]; CCT6A (IntAct/BioGRID) [PMID 18782753, 24366813, 26496610]; CCT7 (IntAct/BioGRID) [PMID 18782753, 24366813, 26496610]; CCT8 (IntAct/BioGRID) [PMID 18782753, 24366813, 26496610]; CFTR (IntAct) [PMID 36012204]; CHMP1A (BioGRID) [PMID 33961781]; CNOT9 (BioGRID) [PMID 29395067]; COL4A5 (IntAct/BioGRID) [PMID 24366813]; COPS5 (BioGRID) [PMID 35831314].
STRN3 interacts with CTNNB1 (IntAct/BioGRID) [PMID 24255178]; CTTN (BioGRID) [PMID 35271311]; CTTNBP2 (IntAct/BioGRID) [PMID 18782753, 24366813, 33961781, 35271311]; CTTNBP2NL (IntAct/BioGRID) [PMID 18782753, 24255178, 24366813, 26496610, 33961781]; CUL4A (BioGRID) [PMID 32235678]; DNAJA2 (IntAct/BioGRID) [PMID 24366813]; DYNC1LI1 (BioGRID) [PMID 28718761]; DYNLL1 (IntAct/BioGRID) [PMID 20360068, 26496610, 33961781, 35271311]; DYNLL2 (BioGRID) [PMID 33961781, 35271311]; EIF1AX (BioGRID) [PMID 33961781]; ELAVL1 (BioGRID) [PMID 19322201]; ENDOD1 (BioGRID) [PMID 33961781]; ESR1 (IntAct/BioGRID) [PMID 31527615]; ESR2 (BioGRID) [PMID 29509190]; EXOC1 (IntAct/BioGRID) [PMID 28514442, 33961781]; FAS (BioGRID) [PMID 34917906]; FGF11 (BioGRID) [PMID 28027390]; FGFR1OP2 (IntAct/BioGRID) [PMID 18782753, 24255178, 24366813, 26496610, 33961781, 35271311]; FILIP1 (BioGRID) [PMID 33961781]; FKBP15 (IntAct/BioGRID) [PMID 24255178]; FMNL1 (IntAct/BioGRID) [PMID 24255178]; FYN (BioGRID) [PMID 33961781]; GABARAPL1 (IntAct/BioGRID) [PMID 32296183]; GIPC1 (IntAct/BioGRID) [PMID 29467281]; GOLGA2 (IntAct/BioGRID) [PMID 29568061, 34079125].
STRN3 interacts with GOLGA3 (BioGRID) [PMID 35831314]; GOLGA6A (BioGRID) [PMID 33961781]; GOLGA8G (BioGRID) [PMID 33961781]; HCFC2 (BioGRID) [PMID 33961781]; HLA-A (IntAct) [PMID 32814053]; HNRNPC (BioGRID) [PMID 35831314]; HSPE1 (IntAct/BioGRID) [PMID 26496610]; ISCA2 (BioGRID) [PMID 33961781]; ITGA2B (BIND) [PMID 15378069]; ITGB3 (BIND) [PMID 15378069]; KAT5 (IntAct) [PMID 32814053]; KIAA1671 (IntAct/BioGRID) [PMID 24255178]; LAMA1 (IntAct/BioGRID) [PMID 26496610]; LIG4 (BioGRID) [PMID 22990118]; LMO3 (IntAct) [PMID 32814053]; MAGEA1 (BioGRID) [PMID 26186194]; MAP3K3 (BioGRID) [PMID 33571521]; MAP4K4 (IntAct/BioGRID) [PMID 26496610, 32640226, 33961781, 35271311]; MCC (IntAct/BioGRID) [PMID 17353931]; METTL15 (BioGRID) [PMID 33961781]; MINK1 (IntAct/BioGRID) [PMID 32640226, 32707033, 33961781]; MOB1A (HPRD) [PMID 11319234]; MOB4 (IntAct/BioGRID) [PMID 18782753, 19156129, 24255178, 24366813, 26344197, 26496610 and 3 more]; MYO6 (IntAct/BioGRID) [PMID 29467281]; NAA40 (BioGRID) [PMID 33916271].
STRN3 interacts with NACC1 (IntAct/BioGRID) [PMID 24255178]; NHLRC2 (BioGRID) [PMID 31594818]; NHSL2 (IntAct/BioGRID) [PMID 28514442, 33961781]; NR1H3 (IntAct/BioGRID) [PMID 26186194, 28514442]; NR3C1 (BioGRID) [PMID 27803151]; NTRK1 (BioGRID) [PMID 25921289]; PARVG (IntAct/BioGRID) [PMID 24255178]; PBK (IntAct/BioGRID) [PMID 24255178]; PCOLCE2 (BioGRID) [PMID 26186194]; PDCD10 (IntAct/BioGRID) [PMID 18782753, 24366813, 26496610, 28514442, 33961781]; PFN1 (BioGRID) [PMID 34079125]; PGAM5 (IntAct/BioGRID) [PMID 24366813]; PIP (BioGRID) [PMID 33961781]; PKN3 (IntAct/BioGRID) [PMID 26496610]; PLCB3 (BioGRID) [PMID 33961781]; PLPP1 (HPRD) [PMID 10681496]; PMF1 (BioGRID) [PMID 33961781]; PON2 (IntAct/BioGRID) [PMID 26496610]; PPIA (IntAct) [PMID 32814053]; PPP1R12A (BioGRID) [PMID 35831314]; PPP2CA (IntAct/BioGRID) [PMID 10681496, 18782753, 19156129, 26496610, 28330616, 33633399 and 3 more]; PPP2CB (IntAct/BioGRID) [PMID 18782753, 19156129, 26186194, 26496610, 28514442, 33961781 and 1 more]; PPP2R1A (IntAct/BioGRID/HPRD) [PMID 17540176, 18782753, 19156129, 22939629, 23443559, 26496610 and 6 more]; PPP2R1B (IntAct/BioGRID/HPRD) [PMID 17540176, 18782753, 24366813, 26496610, 33961781]; PPP2R2A (HPRD) [PMID 10681496].
STRN3 interacts with PPP2R2C (BioGRID) [PMID 26186194]; PRDM14 (IntAct/BioGRID) [PMID 28514442, 33961781]; PRKN (BioGRID) [PMID 35256949]; PRNP (BioGRID) [PMID 36543142]; PRPF31 (BioGRID) [PMID 22939629]; PSMA5 (BioGRID) [PMID 34831298]; PSMD13 (BioGRID) [PMID 22863883]; PUS7 (BioGRID) [PMID 33961781]; RABEP2 (BioGRID) [PMID 33961781]; RABL6 (BioGRID) [PMID 35831314]; RASSF3 (IntAct/BioGRID) [PMID 24366813]; RICTOR (BioGRID) [PMID 35973513]; RMDN3 (BioGRID) [PMID 32877691]; RTN4 (BioGRID) [PMID 35271311]; RUVBL2 (IntAct/BioGRID) [PMID 24366813]; SETDB1 (IntAct) [PMID 32814053]; SIKE1 (IntAct/BioGRID) [PMID 18782753, 24255178, 24366813, 26496610, 32296183, 33961781 and 1 more]; SLC2A4 (BioGRID/HPRD) [PMID 16396496]; SLMAP (IntAct/BioGRID) [PMID 18782753, 24255178, 24366813, 26496610, 33961781, 35271311]; SNAI3 (IntAct/BioGRID) [PMID 26186194, 28514442]; SPINK2 (IntAct/BioGRID) [PMID 28514442]; STK24 (IntAct/BioGRID) [PMID 17353931, 18782753, 23455922, 24255178, 24366813, 26496610 and 3 more]; STK25 (IntAct/BioGRID) [PMID 18782753, 23455922, 26186194, 28514442, 32707033, 33961781 and 1 more]; STK26 (IntAct/BioGRID) [PMID 18782753, 23455922, 24366813, 26496610, 32707033, 33961781 and 1 more]; STK3 (IntAct/BioGRID) [PMID 24255178, 32707033].
STRN3 interacts with STK4 (IntAct/BioGRID) [PMID 24255178, 35271311]; STRIP1 (IntAct/BioGRID) [PMID 18782753, 24255178, 24366813, 26496610, 33633399, 33961781 and 1 more]; STRIP2 (IntAct/BioGRID) [PMID 18782753, 24366813, 26496610, 33961781, 35271311]; STRN (IntAct/BioGRID) [PMID 18782753, 22939629, 24255178, 24366813, 26496610, 33961781 and 1 more]; STRN4 (IntAct/BioGRID) [PMID 18782753, 22863883, 24255178, 24366813, 26496610, 33961781 and 1 more]; TCEANC (IntAct/BioGRID) [PMID 32296183]; TCF12 (IntAct/BioGRID) [PMID 26496610]; TCP1 (IntAct/BioGRID) [PMID 18782753, 24366813, 26496610]; TMEM126A (IntAct/BioGRID) [PMID 26496610]; TNFRSF1A (IntAct/BioGRID) [PMID 28514442, 33961781]; TNIK (IntAct/BioGRID) [PMID 32640226, 32707033]; TNKS (BioGRID) [PMID 33961781]; TPTE2 (IntAct/BioGRID) [PMID 28514442, 33961781]; TRAF3IP3 (IntAct/BioGRID) [PMID 18782753, 28514442, 33961781]; TRIM25 (BioGRID) [PMID 29117863]; TRIM67 (BioGRID) [PMID 36215168]; TUBA1B (BioGRID) [PMID 35831314]; USP15 (BioGRID) [PMID 29299163]; USP47 (BioGRID) [PMID 35831314]; XPO1 (BioGRID) [PMID 26673895]; YPEL1 (IntAct/BioGRID) [PMID 28514442, 33961781]; YWHAG (IntAct) [PMID 32814053]; ZNF219 (BioGRID) [PMID 26186194]; ZNF331 (IntAct/BioGRID) [PMID 28514442]; ZNF444 (BioGRID) [PMID 26186194].
STRN3 interacts with ZNF550 (IntAct/BioGRID) [PMID 28514442, 33961781]; ZRANB1 (IntAct/BioGRID) [PMID 19615732, 23277359, 33853758, 35944360].
STRN3 is in a complex with PPP2CA (CORUM) [PMID 10681496]; PPP2R1A (CORUM) [PMID 10681496].